Organism: Mus musculus
Source: Mouse Genome Informatics, Mammalian Phenotype annotations of single-gene genotypes

Genes whose perturbation gives this phenotype (5):
- Chst8 (carbohydrate sulfotransferase 8): Chst8<tm1.1Jub>/Chst8<tm1.1Jub> PMID:18431515
- Kit (Kit proto-oncogene receptor tyrosine kinase): Kit<tm1.1Bsm>/Kit<tm1.1Bsm> PMID:10716931
- Mcm9 (minichromosome maintenance 9 homologous recombination repair factor): Mcm9<Gt(AW0655)Wtsi>/Mcm9<Gt(AW0655)Wtsi> PMID:21987787
- Pcyt1b (phosphate cytidylyltransferase 1, choline, beta isoform): Pcyt1b<tm1Mkar>/Pcyt1b<tm1Mkar> PMID:15143167
- Tial1 (Tia1 cytotoxic granule-associated RNA binding protein-like 1): Tial1<tm1Mst>/Tial1<tm1Mst> PMID:9482885

Phenotype: ovary hyperplasia
increase in the number of normal cells in normal arrangement in the ovary, typically resulting in increased size
Identifier: MP:0001128
Synonyms: hyperplastic ovaries; hyperplastic ovary; ovarian hyperplasia
Parent terms: is a enlarged ovary
